Phenotype: Degeneration of anterior horn cells
Species: Homo sapiens
Database: Human Phenotype Ontology gene annotations
Identifier: HP:0002398
Synonyms: Anterior horn cell loss; Degeneration of alpha-motor neurons in anterior horn cells of the spinal cord; Degeneration of spinal cord anterior horn cells; Loss of spinal cord anterior horn cells; Progressive loss of anterior horn cells; Spinal cord anterior horn cell degeneration
Parent terms: is a Abnormal anterior horn cell morphology; is a Motor neuron atrophy

Genes with this phenotype in their diseases (21):
- AGTPBP1 (ATP/GTP binding carboxypeptidase 1): Pontocerebellar hypoplasia type 1 (ORPHA:2254, very frequent)
- ASAH1 (N-acylsphingosine amidohydrolase 1): spinal muscular atrophy-progressive myoclonic epilepsy syndrome (OMIM:159950)
- EXOSC9 (exosome component 9): Pontocerebellar hypoplasia type 1 (ORPHA:2254, very frequent)
- SMN1 (survival of motor neuron 1, telomeric): spinal muscular atrophy, type II (OMIM:253550); spinal muscular atrophy, type IV (OMIM:271150); spinal muscular atrophy, type III (OMIM:253400)
- ANXA11 (annexin A11): amyotrophic lateral sclerosis type 23 (OMIM:617839)
- CPLANE1 (ciliogenesis and planar polarity effector complex subunit 1): Monomelic amyotrophy (ORPHA:65684, frequent)
- TFG (trafficking from ER to golgi regulator): hereditary motor and sensory neuropathy, Okinawa type (OMIM:604484)
- ATXN3 (ataxin 3): Machado-Joseph disease type 3 (ORPHA:276244, frequent)
- SETX (senataxin): amyotrophic lateral sclerosis type 4 (OMIM:602433, 2/2)
- SLC25A46 (solute carrier family 25 member 46): Pontocerebellar hypoplasia type 1 (ORPHA:2254, very frequent)
- EXOSC3 (exosome component 3): Pontocerebellar hypoplasia type 1 (ORPHA:2254, very frequent)
- IGHMBP2 (immunoglobulin mu DNA binding protein 2): autosomal recessive distal spinal muscular atrophy 1 (OMIM:604320)
- SMN2 (survival of motor neuron 2, centromeric): spinal muscular atrophy, type III (OMIM:253400)
- DCTN1 (dynactin subunit 1): amyotrophic lateral sclerosis type 1 (OMIM:105400)
- PRPH (peripherin): amyotrophic lateral sclerosis type 1 (OMIM:105400)
- CEP126 (centrosomal protein 126): Monomelic amyotrophy (ORPHA:65684, frequent)
- UBA1 (ubiquitin like modifier activating enzyme 1): infantile-onset X-linked spinal muscular atrophy (OMIM:301830); Infantile-onset X-linked spinal muscular atrophy (ORPHA:1145, very frequent)
- NEFH (neurofilament heavy chain): amyotrophic lateral sclerosis type 1 (OMIM:105400)
- VRK1 (VRK serine/threonine kinase 1): Pontocerebellar hypoplasia type 1 (ORPHA:2254, very frequent); pontocerebellar hypoplasia type 1A (OMIM:607596)
- EXOSC8 (exosome component 8): Pontocerebellar hypoplasia type 1 (ORPHA:2254, very frequent)
- SOD1 (superoxide dismutase 1): amyotrophic lateral sclerosis type 1 (OMIM:105400)
